Stearoyl-L-carnitine (chloride)
Homo sapiens, Probes & Drugs

Targets (5):
- HIF1A (hypoxia inducible factor 1 subunit alpha): biochemical pActivity 4.6
- CHRM1 (cholinergic receptor muscarinic 1): biochemical pActivity 5.52
- TSHR (thyroid stimulating hormone receptor): biochemical pActivity 6.2
- TP53 (tumor protein p53): biochemical pActivity 4.8
- MAPK1 (mitogen-activated protein kinase 1): biochemical pActivity 4.4
